Organism: Xenopus tropicalis
Source: Alliance of Genome Resources disease annotations
Evidence codes: IEA electronic annotation

Associated genes (55):
- LOC100490971 (C-C motif chemokine 21-like): marker via orthology, IEA based on CCL19 (Hsa)
- abo.2 (ABO, alpha 1-3-N-acetylgalactosaminyltransferase and alpha 1-3-galactosyltransferase gene 2): implicated via orthology, IEA based on ABO (Hsa)
- mhc2-dab (major histocompatibility complex, class II, DA beta): implicated via orthology, IEA based on HLA-DRB1 (Hsa)
- tlr2 (toll like receptor 2): marker via orthology, IEA based on TLR2 (Hsa)
- LOC100492966 (A.superbus venom factor 1): marker via orthology, IEA based on C3 (Hsa)
- LOC101734865 (histo-blood group ABO system transferase): implicated via orthology, IEA based on ABO (Hsa)
- bdnf (brain-derived neurotrophic factor): marker via orthology, IEA based on BDNF (Hsa)
- lta (lymphotoxin alpha): implicated via orthology, IEA based on LTA (Hsa)
- LOC100485927 (toll-like receptor 2 type-2): marker via orthology, IEA based on TLR2 (Hsa)
- gc (group-specific component (vitamin D binding protein)): marker via orthology, IEA based on GC (Hsa)
- cxcl10 (C-X-C motif chemokine ligand 10): marker via orthology, IEA based on CXCL10 (Hsa)
- tgfb1 (transforming growth factor beta 1): implicated via orthology, IEA based on TGFB1 (Hsa)
- tnc (tenascin C): marker via orthology, IEA based on TNC (Hsa)
- il18 (interleukin 18 gene 1): marker via orthology, IEA based on IL18 (Hsa)
- c3 (complement C3): marker via orthology, IEA based on C3 (Hsa)
- LOC101734099 (complement C3): marker via orthology, IEA based on C3 (Hsa)
- tnf (tumor necrosis factor): implicated via orthology, IEA based on TNF (Hsa)
- abo (ABO, alpha 1-3-N-acetylgalactosaminyltransferase and alpha 1-3-galactosyltransferase): implicated via orthology, IEA based on ABO (Hsa)
- LOC100492907 (histo-blood group ABO system transferase): implicated via orthology, IEA based on ABO (Hsa)
- ccl19 (C-C motif chemokine 19): marker via orthology, IEA based on CCL19 (Hsa)
- ntrk1 (neurotrophic receptor tyrosine kinase 1): marker via orthology, IEA based on NTRK1 (Hsa)
- LOC100496716 (interleukin-18): marker via orthology, IEA based on IL18 (Hsa)
- crp.2 (C-reactive protein, pentraxin-related, gene 2): marker via orthology, IEA based on CRP (Hsa)
- ngf (nerve growth factor): marker via orthology, IEA based on NGF (Hsa)
- LOC100492134 (complement C3): marker via orthology, IEA based on C3 (Hsa)
- LOC100497914 (complement C3): marker via orthology, IEA based on C3 (Hsa)
- ntf3 (neurotrophin 3): marker via orthology, IEA based on NTF3 (Hsa)
- abo.4 (ABO, alpha 1-3-N-acetylgalactosaminyltransferase and alpha 1-3-galactosyltransferase gene 4): implicated via orthology, IEA based on ABO (Hsa)
- muc1 (mucin 1, cell surface associated): marker via orthology, IEA based on MUC1 (Hsa)
- sftpa (surfactant, pulmonary-associated protein A): marker via orthology, IEA based on SFTPA1 (Hsa)
- apcs.2 (amyloid P component, serum, gene 2): marker via orthology, IEA based on CRP (Hsa)
- LOC108646250 (complement C3): marker via orthology, IEA based on C3 (Hsa)
- egr1 (early growth response 1): marker via orthology, IEA based on EGR1 (Hsa)
- LOC100491571 (histo-blood group ABO system transferase): implicated via orthology, IEA based on ABO (Hsa)
- LOC100497762 (complement C3): marker via orthology, IEA based on C3 (Hsa)
- LOC100491968 (complement C3): marker via orthology, IEA based on C3 (Hsa)
- LOC116406760 (histo-blood group ABO system transferase-like): implicated via orthology, IEA based on ABO (Hsa)
- apcs.3 (amyloid P component, serum gene 1): marker via orthology, IEA based on CRP (Hsa)
- nos2 (nitric oxide synthase 2): marker via orthology, IEA based on NOS2 (Hsa)
- cftr (cystic fibrosis transmembrane conductance regulator): implicated via orthology, IEA based on CFTR (Hsa)
- LOC100491908 (histo-blood group ABO system transferase): implicated via orthology, IEA based on ABO (Hsa)
- il18r1 (interleukin 18 receptor 1, gene 1): marker via orthology, IEA based on IL18R1 (Hsa)
- LOC100491742 (histo-blood group ABO system transferase): implicated via orthology, IEA based on ABO (Hsa)
- ada (adenosine deaminase): marker via orthology, IEA based on ADA (Hsa)
- cxcl9 (C-X-C motif chemokine ligand 9): marker via orthology, IEA based on CXCL10 (Hsa)
- ccl5 (chemokine (C-C motif) ligand 5): marker via orthology, IEA based on CCL5 (Hsa)
- ccr7 (C-C motif chemokine receptor 7): marker via orthology, IEA based on CCR7 (Hsa)
- crp.1 (C-reactive protein, pentraxin-related, gene 1): marker via orthology, IEA based on CRP (Hsa)
- ccr2 (chemokine (C-C motif) receptor 2): marker via orthology, IEA based on CCR5 (Hsa) | implicated via orthology, IEA based on CCR5 (Hsa)
- hmox1 (heme oxygenase 1): marker via orthology, IEA based on HMOX1 (Hsa)
- ada.2 (adenosine deaminase, gene 2): marker via orthology, IEA based on ADA (Hsa)
- nr3c1 (nuclear receptor subfamily 3 group C member 1): marker via orthology, IEA based on NR3C1 (Hsa)
- vip (vasoactive intestinal peptide): implicated via orthology, IEA based on VIP (Hsa)
- cyba (cytochrome b-245 alpha polypeptide): implicated via orthology, IEA based on CYBA (Hsa)
- cxcr3.2 (C-X-C motif chemokine receptor 3 gene 2): marker via orthology, IEA based on CXCR3 (Hsa)

Disease: pulmonary sarcoidosis
A sarcoidosis that is characterized by noncaseating granulomatous infiltration of the lungs and supporting lymph nodes, bilateral hilar adenopathy, and pulmonary issues, has symptom shortness of breath, fatigue, wheezing, and chronic cough, and develops_from a type IV hypersensitivity reaction.
Identifier: DOID:13406
Synonyms: lung sarcoidosis
Parent terms: is a sarcoidosis; is a interstitial lung disease
